positive chemotaxis
Homo sapiens, Harmonizome dataset GO Biological Process Annotations 2023

The directed movement of a motile cell or organism towards a higher concentration of a chemical. (Gene Ontology, GO_0050918)

Link: http://amigo.geneontology.org/amigo/term/GO_0050918
Set type: biological process
Association: gene-biological process associations from curated gene annotations
Measurement: association by literature curation

Genes (18):
CORO1A, VEGFA, MET, GPNMB, SCRIB, TSC2, MEN1, PLXNB3, ANGPT1, LGALS3, SEMA5A, FGF10, FPR2, DEFB104A, CX3CL1, PTPRJ, FGF7, NELL1
